Gene list: Ophthalmoplegia
Species: Homo sapiens
Database: Harmonizome dataset CTD Gene-Disease Associations
Link: http://ctdbase.org/detail.go?type=disease&acc=MESH:D009886
Set type: disease
Association: gene-disease associations by manual literature curation
Measurement: association by literature curation

Genes (33):
- NPC1 (NPC intracellular cholesterol transporter 1)
- MGME1 (mitochondrial genome maintenance exonuclease 1)
- CAT (catalase)
- CYP3A4 (cytochrome P450 family 3 subfamily A member 4)
- FOS (Fos proto-oncogene, AP-1 transcription factor subunit)
- CYP3A5 (cytochrome P450 family 3 subfamily A member 5)
- JUN (Jun proto-oncogene, AP-1 transcription factor subunit)
- ACHE (acetylcholinesterase (Yt blood group))
- BAX (BCL2 associated X, apoptosis regulator)
- BCL2 (BCL2 apoptosis regulator)
- ABCB1 (ATP binding cassette subfamily B member 1)
- CASP3 (caspase 3)
- VEGFA (vascular endothelial growth factor A)
- REL (REL proto-oncogene, NF-kB subunit)
- GSTP1 (glutathione S-transferase pi 1)
- NR1I2 (nuclear receptor subfamily 1 group I member 2)
- CXCL8 (C-X-C motif chemokine ligand 8)
- GADD45A (growth arrest and DNA damage inducible alpha)
- TKT (transketolase)
- DCAF8 (DDB1 and CUL4 associated factor 8)
- IL6 (interleukin 6)
- HMOX1 (heme oxygenase 1)
- EGR1 (early growth response 1)
- TNF (tumor necrosis factor)
- ALDH1A1 (aldehyde dehydrogenase 1 family member A1)
- IL4 (interleukin 4)
- S100A9 (S100 calcium binding protein A9)
- PRL (prolactin)
- ST13 (ST13 Hsp70 interacting protein)
- GCLM (glutamate-cysteine ligase modifier subunit)
- NFKB1 (nuclear factor kappa B subunit 1)
- S100A8 (S100 calcium binding protein A8)
- CDK5 (cyclin dependent kinase 5)
